YY1 (part 4 of 4)
Homo sapiens, Harmonizome dataset ENCODE Transcription Factor Targets

YY1 transcription factor. YY1 is a ubiquitously distributed transcription factor belonging to the GLI-Kruppel class of zinc finger proteins. The protein is involved in repressing and activating a diverse number of promoters. YY1 may direct histone deacetylases and histone acetyltransferases to a promoter in order to activate or repress the promoter, thus implicating histone modification in the function of YY1. [provided by RefSeq, Jul 2008] (NCBI Entrez Gene Database, 7528)

Link: http://www.ncbi.nlm.nih.gov/gene/7528
Set type: transcription factor
Association: target gene-transcription factor associations by binding of transcription factor near transcription start site of gene
Measurement: transcription factor DNA-binding by ChIP-seq

Genes, continued:
MON1A, MON1B, MON2, MORC2, MORC2-AS1, MORC3, MORC4, MORF4L1, MORF4L2, MORN1, MORN2, MORN3, MORN4, MORN5, MOSMO, MOSPD1, MOSPD2, MOSPD3, MOV10, MOXD1, MPC1, MPC2, MPDU1, MPEG1, MPG,
MPHOSPH10, MPHOSPH6, MPHOSPH8, MPI, MPLKIP, MPND, MPP1, MPP2, MPP3, MPPE1, MPPED2, MPRIP, MPST, MPV17, MPV17L, MPV17L2, MPZL1, MPZL2, MPZL3, MR1, MRAP2, MRAS, MRC2, MRE11, MREG,
MRFAP1, MRFAP1L1, MRGBP, MRGPRE, MRGPRG, MRGPRG-AS1, MRGPRX1, MRGPRX3, MRGPRX4, MRI1, MRM1, MRM2, MRNIP, MROH6, MROH8, MRPL1, MRPL10, MRPL11, MRPL12, MRPL13, MRPL14, MRPL15, MRPL16, MRPL17, MRPL18,
MRPL19, MRPL2, MRPL20, MRPL21, MRPL22, MRPL23, MRPL23-AS1, MRPL24, MRPL27, MRPL28, MRPL3, MRPL30, MRPL32, MRPL33, MRPL34, MRPL35, MRPL36, MRPL37, MRPL38, MRPL39, MRPL4, MRPL40, MRPL41, MRPL42, MRPL43,
MRPL44, MRPL45, MRPL45P2, MRPL46, MRPL47, MRPL48, MRPL49, MRPL50, MRPL51, MRPL52, MRPL53, MRPL54, MRPL55, MRPL57, MRPL58, MRPL9, MRPS10, MRPS11, MRPS12, MRPS14, MRPS15, MRPS16, MRPS17, MRPS18A, MRPS18C,
MRPS2, MRPS21, MRPS22, MRPS23, MRPS24, MRPS25, MRPS26, MRPS27, MRPS28, MRPS30, MRPS31, MRPS33, MRPS34, MRPS35, MRPS5, MRPS6, MRPS7, MRPS9, MRRF, MRS2, MRTFA, MRTFB, MRTO4, MS4A1, MS4A13,
MS4A15, MS4A6E, MS4A7, MSANTD1, MSANTD2, MSANTD3, MSANTD4, MSC, MSH2, MSH3, MSH4, MSH6, MSI1, MSI2, MSL1, MSL2, MSL3, MSL3B, MSLNL, MSMO1, MSN, MSRA, MSRB1, MSRB2, MSRB3,
MST1, MST1L, MST1P2, MST1R, MSTO1, MSTO2P, MSX1, MSX2, MSX2P1, MT1DP, MT1E, MT1F, MT1G, MT1H, MT1X, MT2A, MT3, MTA1, MTA2, MTA3, MTAP, MTARC1, MTARC2, MTBP, MTCH1,
MTCH2, MTCL1, MTCP1, MTDH, MTERF1, MTERF2, MTERF3, MTERF4, MTF1, MTF2, MTFMT, MTFP1, MTFR1, MTFR1L, MTFR2, MTG1, MTG2, MTHFD1, MTHFD1L, MTHFD2, MTHFD2L, MTHFR, MTHFS, MTHFSD, MTIF2,
MTIF3, MTM1, MTMR1, MTMR10, MTMR12, MTMR14, MTMR2, MTMR3, MTMR4, MTMR6, MTMR7, MTMR8, MTMR9, MTMR9LP, MTNAP1, MTO1, MTOR, MTPAP, MTPN, MTR, MTRES1, MTRF1, MTRF1L, MTRFR, MTRNR2L1,
MTRNR2L8, MTRR, MTSS1, MTSS2, MTTP, MTURN, MTUS1, MTX1, MTX2, MTX3, MUC1, MUC13, MUC17, MUC6, MUCL1, MUCL3, MUL1, MUM1, MUS81, MUTYH, MVB12A, MVB12B, MVD, MVK, MVP,
MX2, MXD1, MXD3, MXD4, MXI1, MXRA7, MXRA8, MYADM, MYB, MYBBP1A, MYBL1, MYBL2, MYBPC2, MYBPHL, MYC, MYCBP, MYCBP2, MYCBPAP, MYCL, MYCN, MYCNOS, MYD88, MYDGF, MYEF2, MYEOV,
MYF6, MYG1, MYH10, MYH11, MYH14, MYH16, MYH7, MYH7B, MYH9, MYL12A, MYL12B, MYL4, MYL5, MYL6, MYL6B, MYLIP, MYLK, MYLK-AS1, MYLK3, MYLK4, MYNN, MYO10, MYO15B, MYO18A, MYO18B,
MYO19, MYO1B, MYO1C, MYO1D, MYO1E, MYO1F, MYO1G, MYO1H, MYO3A, MYO3B, MYO5A, MYO5B, MYO5C, MYO6, MYO7A, MYO9A, MYO9B, MYOF, MYOG, MYOM3, MYORG, MYPN, MYPOP, MYRF, MYRF-AS1,
MYRIP, MYSM1, MYT1L, MZB1, MZF1, MZT1, MZT2A, MZT2B, N4BP1, N4BP2, N4BP2L1, N4BP2L2, N4BP3, NAA10, NAA11, NAA15, NAA16, NAA20, NAA25, NAA30, NAA35, NAA38, NAA40, NAA50, NAA60,
NAA80, NAAA, NAALAD2, NAALADL1, NAB1, NAB2, NABP1, NABP2, NACA, NACA2, NACA4P, NACAD, NACC1, NACC2, NADK, NADK2, NADSYN1, NAE1, NAF1, NAGA, NAGK, NAGLU, NAGPA, NAGS, NAIF1,
NALCN, NALF1, NALF2, NAMPT, NANOGNB, NANOS1, NANOS2, NANP, NANS, NAP1L1, NAP1L2, NAP1L3, NAP1L4, NAP1L5, NAP1L6P, NAPA, NAPB, NAPEPLD, NAPG, NAPRT, NAPSA, NAPSB, NARF, NARS1, NARS2,
NASP, NAT10, NAT14, NAT16, NAT8, NAT8B, NAT9, NATD1, NAV1, NAXD, NAXE, NBAS, NBEA, NBEAL1, NBEAL2, NBL1, NBN, NBPF1, NBPF10, NBPF11, NBPF15, NBPF3, NBPF7P, NBR1, NBR2,
NCALD, NCAM1, NCAM2, NCAPD2, NCAPD3, NCAPG, NCAPG2, NCAPH, NCAPH2, NCBP1, NCBP2, NCBP3, NCDN, NCEH1, NCF2, NCF4, NCK1, NCK2, NCKAP1, NCKAP1L, NCKAP5L, NCKIPSD, NCLN, NCMAP, NCOA2,
NCOA3, NCOA4, NCOA5, NCOA6, NCOA7, NCOR1, NCOR2, NCR1, NCR2, NCR3LG1, NCS1, NCSTN, NDC1, NDC80, NDE1, NDEL1, NDFIP1, NDFIP2, NDNF, NDOR1, NDRG1, NDRG2, NDRG3, NDST2, NDST3,
NDUFA1, NDUFA10, NDUFA11, NDUFA12, NDUFA13, NDUFA2, NDUFA3, NDUFA5, NDUFA6, NDUFA7, NDUFA8, NDUFA9, NDUFAB1, NDUFAF1, NDUFAF2, NDUFAF3, NDUFAF4, NDUFAF5, NDUFAF6, NDUFAF7, NDUFAF8, NDUFB1, NDUFB10, NDUFB11, NDUFB2,
NDUFB3, NDUFB4, NDUFB5, NDUFB6, NDUFB7, NDUFB8, NDUFB9, NDUFC1, NDUFC2, NDUFC2-KCTD14, NDUFS1, NDUFS2, NDUFS3, NDUFS4, NDUFS5, NDUFS6, NDUFS7, NDUFS8, NDUFV1, NDUFV2, NDUFV3, NEAT1, NEBL, NECAB1, NECAB2,
NECAB3, NECAP1, NECAP2, NECTIN1, NECTIN2, NECTIN3, NECTIN3-AS1, NEDD1, NEDD4, NEDD4L, NEDD8, NEDD8-MDP1, NEDD9, NEFH, NEFL, NEFM, NEGR1, NEIL1, NEIL2, NEIL3, NEK1, NEK10, NEK11, NEK2, NEK3,
NEK4, NEK5, NEK6, NEK7, NEK8, NEK9, NELFA, NELFB, NELFCD, NEMF, NENF, NEO1, NES, NET1, NETO1, NETO2, NEU1, NEU3, NEU4, NEURL1, NEURL1B, NEURL2, NEURL3, NEURL4, NEUROD1,
NEUROG1, NEUROG2, NEUROG3, NEXMIF, NEXN, NF1, NF2, NFAM1, NFASC, NFAT5, NFATC1, NFATC2, NFATC2IP, NFATC3, NFATC4, NFE2, NFE2L1, NFE2L2, NFE2L3, NFIA, NFIB, NFIC, NFIL3, NFIX, NFKB1,
NFKB2, NFKBIA, NFKBIB, NFKBID, NFKBIE, NFKBIL1, NFKBIZ, NFRKB, NFS1, NFU1, NFX1, NFXL1, NFYA, NFYB, NFYC, NGDN, NGEF, NGF, NGFR, NGLY1, NGRN, NHEJ1, NHLH2, NHLRC1, NHLRC2,
NHLRC3, NHLRC4, NHP2, NHS, NHSL1-AS1, NHSL2, NHSL3, NIBAN1, NIBAN2, NIBAN3, NICN1, NICOL1, NID1, NIF3L1, NIFK, NIM1K, NIN, NINJ1, NINL, NIP7, NIPA1, NIPA2, NIPAL1, NIPAL2, NIPAL3,
NIPBL, NIPSNAP1, NIPSNAP2, NIPSNAP3A, NIPSNAP3B, NISCH, NIT1, NIT2, NKAIN2, NKAIN3, NKAP, NKAPD1, NKAPP1, NKD1, NKD2, NKG7, NKIRAS1, NKIRAS2, NKRF, NKTR, NKX1-2, NKX2-1, NKX2-2, NKX2-3, NKX2-4,
NKX2-5, NKX2-6, NKX2-8, NKX3-1, NKX3-2, NKX6-1, NKX6-2, NKX6-3, NLE1, NLGN1, NLGN3, NLGN4X, NLK, NLN, NLRC3, NLRP1, NLRP14, NLRP2, NLRP3, NLRP6, NLRX1, NMB, NMBR, NMD3, NME1,
NME1-NME2, NME2, NME3, NME4, NME5, NME6, NME7, NME9, NMI, NMNAT1, NMNAT2, NMNAT3, NMRAL1, NMRAL2P, NMRK1, NMRK2, NMT1, NMT2, NMU, NMUR1, NNAT, NNMT, NNT, NOA1, NOB1,
NOC2L, NOC3L, NOC4L, NOCT, NOD1, NOD2, NODAL, NOG, NOL10, NOL11, NOL12, NOL3, NOL4, NOL4L, NOL6, NOL7, NOL8, NOL9, NOLC1, NOM1, NOMO1, NOMO2, NOMO3, NONO, NOP10,
NOP14, NOP14-AS1, NOP16, NOP2, NOP53, NOP56, NOP58, NOP9, NOPCHAP1, NOS1, NOS1AP, NOS2, NOS3, NOSIP, NOTCH1, NOTCH2, NOTCH2NLA, NOTCH3, NOTUM, NOVA1, NOXA1, NPAS1, NPAS2, NPAS3, NPAS4,
NPAT, NPB, NPBWR1, NPC1, NPC1L1, NPC2, NPDC1, NPEPPS, NPFF, NPFFR1, NPHP1, NPHP3, NPHP3-ACAD11, NPHP3-AS1, NPHP4, NPL, NPLOC4, NPM1, NPM2, NPM3, NPNT, NPPA-AS1, NPPB, NPPC, NPR1,
NPR2, NPR3, NPRL2, NPRL3, NPTN, NPTX1, NPTX2, NPTXR, NPY1R, NPY4R, NQO1, NQO2, NR0B1, NR0B2, NR1D1, NR1D2, NR1H2, NR1H3, NR1H4, NR2C1, NR2C2, NR2C2AP, NR2E1, NR2F1, NR2F2,
NR2F6, NR3C1, NR3C2, NR4A1, NR4A2, NR4A3, NR5A1, NR5A2, NR6A1, NRADDP, NRARP, NRAS, NRBF2, NRBP1, NRBP2, NRCAM, NRDC, NRDE2, NRF1, NRG2, NRG3, NRGN, NRIP1, NRIP3, NRM,
NRN1, NRN1L, NRP1, NRP2, NRROS, NRSN1, NRSN2, NRTN, NRXN1, NRXN2, NSA2, NSD1, NSDHL, NSF, NSFL1C, NSG1, NSG2, NSL1, NSMAF, NSMCE1, NSMCE2, NSMCE3, NSMCE4A, NSMF, NSRP1,
NSUN2, NSUN3, NSUN4, NSUN5, NSUN5P1, NSUN5P2, NSUN6, NSUN7, NT5C, NT5C1A, NT5C2, NT5C3A, NT5C3B, NT5DC1, NT5DC2, NT5DC3, NT5E, NT5M, NTAN1, NTHL1, NTMT1, NTMT2, NTN1, NTN3, NTN4,
NTNG1, NTNG2, NTPCR, NTRK1, NTRK2, NTRK3, NTSR1, NTSR2, NUAK1, NUAK2, NUB1, NUBP1, NUBP2, NUBPL, NUCB1, NUCB2, NUCKS1, NUCLEOLIN, NUDC, NUDCD1, NUDCD2, NUDCD3, NUDT1, NUDT12, NUDT13,
NUDT14, NUDT15, NUDT16, NUDT16L1, NUDT16L2P, NUDT17, NUDT18, NUDT19, NUDT2, NUDT21, NUDT22, NUDT3, NUDT4, NUDT4B, NUDT5, NUDT6, NUDT7, NUDT8, NUDT9, NUF2, NUFIP1, NUFIP2, NUMA1, NUMB, NUMBL,
NUP107, NUP133, NUP153, NUP155, NUP160, NUP188, NUP205, NUP210, NUP210L, NUP214, NUP35, NUP37, NUP42, NUP43, NUP50, NUP54, NUP58, NUP62, NUP62CL, NUP85, NUP88, NUP93, NUP98, NUS1, NUSAP1,
NUTF2, NVL, NWD1, NWD2, NXF1, NXN, NXNL2, NXPE3, NXPH1, NXPH2, NXPH3, NXT1, NXT2, NYAP1, NYNRIN, OAF, OARD1, OAS2, OAS3, OASL, OAT, OAZ1, OAZ2, OAZ3, OBSL1,
OCA2, OCEL1, OCIAD1, OCIAD2, OCLN, OCRL, ODAD1, ODAD2, ODAD3, ODC1, ODF2, ODF2L, ODR4, OFD1, OGA, OGDH, OGDHL, OGFOD1, OGFOD2, OGFOD3, OGFR, OGFRL1, OGG1, OGT, OIP5,
OIP5-AS1, OLA1, OLFM1, OLFM3, OLFML2A, OLFML2B, OLFML3, OLIG3, OLMALINC, OMA1, OMD, ONECUT1, ONECUT2, OPA1, OPA3, OPALIN, OPHN1, OPLAH, OPN3, OPN4, OPN5, OPRD1, OPRL1, OPRM1, OPTN,
OR10A5, OR10V2P, OR1E1, OR1E2, OR1I1, OR2A14, OR2A5, OR2C1, OR2F2, OR2L13, OR2T1, OR2T11, OR4S1, OR51B5, OR51T1, OR52A5, OR52B6, OR7C1, OR7E5P, OR7E91P, OR7G3, OR8G1, OR8G2P, ORAI1, ORAI2,
ORAI3, ORC1, ORC2, ORC3, ORC4, ORC5, ORC6, ORM2, ORMDL1, ORMDL2, ORMDL3, OS9, OSBP, OSBP2, OSBPL10, OSBPL11, OSBPL1A, OSBPL2, OSBPL3, OSBPL5, OSBPL6, OSBPL7, OSBPL8, OSBPL9, OSCAR,
OSCP1, OSER1, OSGEP, OSGEPL1, OSGIN1, OSGIN2, OSM, OSMR, OSR2, OST4, OSTC, OSTCP1, OSTF1, OSTM1, OTOP2, OTP, OTUB1, OTUB2, OTUD1, OTUD3, OTUD4, OTUD5, OTUD6B, OTUD7B, OTULIN,
OTULINL, OTX1, OTX2, OVCA2, OVOL1, OVOL2, OXA1L, OXCT1, OXCT2, OXLD1, OXNAD1, OXR1, OXSM, OXSR1, OXTR, P2RX1, P2RX2, P2RX4, P2RX5, P2RX5-TAX1BP3, P2RX6, P2RX6P, P2RX7, P2RY1, P2RY10,
P2RY11, P2RY2, P2RY8, P3H1, P3H2, P3H3, P3H4, P4HA1, P4HA2, P4HA3, P4HB, P4HTM, PA2G4, PAAF1, PABIR1, PABIR2, PABIR3, PABPC1, PABPC1L, PABPC4, PABPN1, PABPN1L, PACRG, PACRGL, PACS1,
PACS2, PACSIN1, PACSIN2, PACSIN3, PADI3, PAEP, PAF1, PAFAH1B1, PAFAH1B2, PAFAH1B3, PAFAH2, PAG1, PAGE1, PAGE2, PAGE2B, PAGE5, PAGR1, PAH, PAICS, PAIP1, PAIP2, PAIP2B, PAK1, PAK1IP1, PAK2,
PAK3, PAK4, PAK5, PAK6, PALB2, PALD1, PALM2AKAP2, PALM3, PALMD, PALS1, PALS2, PAM, PAM16, PAMR1, PAN2, PAN3, PAN3-AS1, PANK1, PANK2, PANK3, PANK4, PANX1, PANX2, PAOX, PAPLN,
PAPOLA, PAPOLB, PAPOLG, PAPPA, PAPSS1, PAPSS2, PAQR3, PAQR4, PAQR8, PAQR9, PARD3, PARD3B, PARD6A, PARD6B, PARD6G, PARG, PARK7, PARL, PARM1, PARN, PARP1, PARP10, PARP11, PARP12, PARP14,
PARP15, PARP16, PARP2, PARP3, PARP4, PARP6, PARP8, PARP9, PARPBP, PARS2, PART1, PARVA, PASK, PATJ, PATL1, PATZ1, PAWR, PAX2, PAX5, PAX6, PAX6-AS1, PAX7, PAX8, PAX9, PAXBP1,
PAXBP1-AS1, PAXIP1, PAXX, PBDC1, PBK, PBLD, PBRM1, PBX1, PBX2, PBX3, PBX4, PBXIP1, PC, PCBD1, PCBD2, PCBP1, PCBP1-AS1, PCBP2, PCBP4, PCCA, PCCB, PCDH1, PCDH10, PCDH12, PCDH17,
PCDH18, PCDH20, PCDH7, PCDH8, PCDH9, PCDHA1, PCDHA12, PCDHA13, PCDHA4, PCDHAC1, PCDHAC2, PCDHB1, PCDHB14, PCDHB15, PCDHB16, PCDHB2, PCDHB3, PCDHB5, PCDHB7, PCDHB9, PCDHGA10, PCDHGA11, PCDHGA12, PCDHGA2, PCDHGA3,
PCDHGA4, PCDHGA7, PCDHGA8, PCDHGB3, PCDHGB5, PCDHGB6, PCDHGB7, PCDHGC3, PCDHGC4, PCED1A, PCED1B, PCF11, PCGF1, PCGF2, PCGF3, PCGF5, PCGF6, PCID2, PCIF1, PCK1, PCK2, PCLAF, PCLO, PCM1, PCMT1,
PCMTD1, PCMTD2, PCNA, PCNA-AS1, PCNP, PCNT, PCNX1, PCNX2, PCNX3, PCNX4, PCOLCE, PCOLCE2, PCOTH, PCP4, PCP4L1, PCSK1, PCSK1N, PCSK4, PCSK5, PCSK6, PCSK7, PCSK9, PCTP, PCYOX1, PCYOX1L,
PCYT1A, PCYT2, PDAP1, PDCD1, PDCD10, PDCD11, PDCD1LG2, PDCD2, PDCD2L, PDCD4, PDCD5, PDCD6, PDCD6IP, PDCD7, PDCL, PDCL3, PDE12, PDE3A, PDE3B, PDE4A, PDE4D, PDE4DIP, PDE5A, PDE6D, PDE7A,
PDE8A, PDE9A, PDF, PDGFA, PDGFB, PDGFC, PDGFD, PDGFRA, PDGFRB, PDGFRL, PDHA1, PDHB, PDHX, PDIA3, PDIA4, PDIA5, PDIA6, PDIK1L, PDK1, PDK2, PDK3, PDLIM1, PDLIM2, PDLIM3, PDLIM4,
PDLIM5, PDLIM7, PDP1, PDP2, PDPK1, PDPN, PDPR, PDRG1, PDS5A, PDS5B, PDSS1, PDSS2, PDXDC1, PDXDC2P-NPIPB14P, PDXK, PDXP, PDZD11, PDZD4, PDZD7, PDZD8, PDZD9, PDZK1, PDZRN3, PDZRN4, PEA15,
PEAK1, PEAK3, PEAR1, PEBP1, PECR, PEF1, PEG10, PEG3, PELI1, PELI2, PELI3, PELO, PELP1, PEMT, PENK, PEPD, PER1, PER2, PER3, PERM1, PERP, PES1, PET100, PET117, PEX1,
PEX10, PEX11A, PEX11B, PEX11G, PEX12, PEX13, PEX14, PEX16, PEX19, PEX2, PEX26, PEX3, PEX39, PEX5, PEX5L, PEX6, PEX7, PFAS, PFDN1, PFDN2, PFDN4, PFDN5, PFKFB2, PFKFB3, PFKFB4,
PFKL, PFKM, PFKP, PFN1, PFN2, PFN3, PFN4, PGAM1, PGAM2, PGAM5, PGAP1, PGAP2, PGAP3, PGBD1, PGBD2, PGBD4, PGC, PGCKA1, PGD, PGF, PGGHG, PGGT1B, PGK1, PGLS, PGM1,
PGM2, PGM2L1, PGM3, PGP, PGPEP1, PGR, PGRMC1, PGRMC2, PGS1, PHACTR1, PHACTR4, PHAF1, PHAX, PHB1, PHB2, PHC1, PHC3, PHETA1, PHETA2, PHF1, PHF10, PHF11, PHF12, PHF13, PHF14,
PHF19, PHF2, PHF20, PHF20L1, PHF21A, PHF21B, PHF23, PHF5A, PHF6, PHF7, PHF8, PHGDH, PHIP, PHKA1, PHKA2, PHKB, PHKG2, PHLDA1, PHLDA2, PHLDA3, PHLDB1, PHLDB3, PHLPP1, PHOSPHO1, PHOSPHO2,
PHOSPHO2-KLHL23, PHOX2A, PHPT1, PHRF1, PHTF1, PHTF2, PHYH, PHYHD1, PHYHIPL, PHYKPL, PI15, PI4K2A, PI4K2B, PI4KA, PI4KAP2, PI4KB, PIANP, PIAS1, PIAS2, PIAS3, PIAS4, PIBF1, PICALM, PICK1, PIDD1,
PIERCE1, PIEZO1, PIEZO2, PIF1, PIGA, PIGB, PIGC, PIGF, PIGG, PIGH, PIGK, PIGL, PIGM, PIGN, PIGO, PIGP, PIGQ, PIGR, PIGS, PIGT, PIGU, PIGV, PIGW, PIGX, PIGY,
PIGZ, PIH1D1, PIH1D2, PIK3AP1, PIK3C2A, PIK3C3, PIK3CA, PIK3CD, PIK3CD-AS1, PIK3IP1, PIK3R1, PIK3R2, PIK3R3, PIK3R4, PIK3R5, PIKFYVE, PILRA, PILRB, PIM1, PIM2, PIM3, PIMREG, PIN1, PIN1P1, PIN4,
PINK1, PINX1, PIP4K2A, PIP4K2B, PIP4K2C, PIP5K1A, PIP5K1B, PIP5K1C, PIP5K1P1, PIP5KL1, PIPOX, PIR, PIR-FIGF, PISD, PITHD1, PITPNA, PITPNB, PITPNC1, PITPNM1, PITRM1, PITX1, PITX3, PIWIL1, PIWIL4, PJA1,
PJA2, PJVK, PKD1, PKD1L2, PKD2, PKD2L2, PKDCC, PKDREJ, PKIA, PKIB, PKIG, PKLR, PKM, PKMYT1, PKN1, PKN2, PKN3, PKNOX1, PKNOX2, PKP2, PKP3, PKP4, PLA1A, PLA2G12A, PLA2G15,
PLA2G2D, PLA2G2E, PLA2G3, PLA2G4B, PLA2G4C, PLA2G6, PLA2G7, PLA2R1, PLAA, PLAAT1, PLAAT3, PLAAT5, PLAC9, PLAG1, PLAGL1, PLAGL2, PLAT, PLAU, PLAUR, PLBD1, PLBD2, PLCB1, PLCB2, PLCB3, PLCB4,
PLCD3, PLCD4, PLCE1, PLCG1, PLCG2, PLCH2, PLCL1, PLCL2, PLCXD1, PLCXD2, PLD1, PLD2, PLD3, PLD4, PLD6, PLEC, PLEK, PLEK2, PLEKHA1, PLEKHA2, PLEKHA3, PLEKHA5, PLEKHA6, PLEKHA7, PLEKHA8,
PLEKHA8P1, PLEKHB1, PLEKHB2, PLEKHD1, PLEKHF1, PLEKHF2, PLEKHG1, PLEKHG2, PLEKHG3, PLEKHG4, PLEKHG6, PLEKHG7, PLEKHH1, PLEKHH2, PLEKHH3, PLEKHJ1, PLEKHM1P1, PLEKHM2, PLEKHM3, PLEKHN1, PLEKHO1, PLEKHO2, PLGRKT, PLIN2, PLIN3,
PLIN4, PLIN5, PLK1, PLK2, PLK3, PLK4, PLLP, PLOD1, PLOD2, PLOD3, PLP2, PLPBP, PLPP1, PLPP2, PLPP3, PLPP5, PLPP6, PLPP7, PLPPR1, PLPPR2, PLPPR3, PLPPR4, PLPPR5, PLRG1, PLS1,
PLS3, PLSCR1, PLSCR3, PLSCR4, PLTP, PLXDC1, PLXDC2, PLXNA2, PLXNA3, PLXNB1, PLXNB2, PLXNB3, PLXNC1, PLXND1, PM20D2, PMAIP1, PMEL, PMEPA1, PMF1, PMF1-BGLAP, PML, PMM1, PMM2, PMP22, PMPCA,
PMPCB, PMS1, PMS2, PMS2P1, PMS2P2, PMS2P3, PMS2P4, PMS2P5, PMVK, PNISR, PNKD, PNKP, PNMA1, PNMA2, PNMA8A, PNMT, PNN, PNO1, PNP, PNPLA2, PNPLA3, PNPLA4, PNPLA6, PNPLA7, PNPLA8,
PNPO, PNPT1, PNRC1, PNRC2, POC1A, POC1B, POC1B-GALNT4, POC5, PODNL1, PODXL, PODXL2, POF1B, POFUT1, POFUT2, POFUT3, POFUT4, POGK, POGLUT1, POGLUT2, POGLUT3, POGZ, POLA1, POLA2, POLB, POLD1,
POLD2, POLD3, POLD4, POLDIP2, POLDIP3, POLE, POLE2, POLE3, POLE4, POLG, POLG2, POLH, POLI, POLK, POLL, POLM, POLQ, POLR1A, POLR1B, POLR1C, POLR1D, POLR1E, POLR1G, POLR2A, POLR2B,
POLR2C, POLR2D, POLR2E, POLR2F, POLR2G, POLR2H, POLR2I, POLR2J, POLR2J2, POLR2J3, POLR2J4, POLR2K, POLR2L, POLR2M, POLR3A, POLR3B, POLR3C, POLR3D, POLR3E, POLR3F, POLR3G, POLR3GL, POLR3H, POLR3K, POLRMT,
POM121, POM121C, POM121L10P, POM121L2, POMC, POMGNT1, POMGNT2, POMK, POMP, POMT1, POMT2, POMZP3, PON1, PON2, PON3, POP1, POP4, POP5, POP7, POPDC1, POPDC1-AS1, POPDC2, POPDC3, POR, PORCN,
POT1, POTEF, POU2AF1, POU2AF3, POU2F1, POU2F2, POU2F3, POU3F1, POU3F2, POU3F3, POU4F1, POU4F2, POU6F1, POU6F2, PPA1, PPA2, PPAN, PPAN-P2RY11, PPARA, PPARD, PPARG, PPARGC1A, PPARGC1B, PPAT, PPBPP2,
PPCDC, PPCS, PPDPF, PPFIA1, PPFIA2, PPFIA3, PPFIBP1, PPFIBP2, PPHLN1, PPIA, PPIB, PPIC, PPID, PPIE, PPIEL, PPIF, PPIG, PPIH, PPIL1, PPIL2, PPIL3, PPIL4, PPIL6, PPL, PPM1B,
PPM1D, PPM1E, PPM1F, PPM1G, PPM1H, PPM1J, PPM1K, PPM1L, PPM1M, PPM1N, PPME1, PPOX, PPP1CA, PPP1CB, PPP1CC, PPP1R12A, PPP1R12B, PPP1R12C, PPP1R13B, PPP1R13L, PPP1R14A, PPP1R14B, PPP1R14C, PPP1R14D, PPP1R15A,
PPP1R15B, PPP1R16A, PPP1R16B, PPP1R17, PPP1R1B, PPP1R2, PPP1R21, PPP1R26, PPP1R27, PPP1R35, PPP1R36, PPP1R37, PPP1R3B, PPP1R3C, PPP1R3D, PPP1R3E, PPP1R3F, PPP1R3G, PPP1R42, PPP1R7, PPP1R8, PPP1R9A, PPP1R9B, PPP2CA, PPP2CB,
PPP2R1A, PPP2R1B, PPP2R2A, PPP2R2C, PPP2R3A, PPP2R3B, PPP2R3C, PPP2R5A, PPP2R5B, PPP2R5C, PPP2R5D, PPP2R5E, PPP3CA, PPP3CA-DT, PPP3CB, PPP3CC, PPP3R1, PPP4C, PPP4R1, PPP4R1L, PPP4R2, PPP4R4, PPP5C, PPP6C, PPP6R1,
PPP6R2, PPP6R3, PPRC1, PPT1, PPTC7, PPWD1, PPY, PQBP1, PRAC1, PRAC2, PRADC1, PRAF2, PRAME, PRAP1, PRC1, PRCC, PRCD, PRCP, PRDM1, PRDM10, PRDM10-DT, PRDM11, PRDM13, PRDM14, PRDM15,
PRDM16, PRDM2, PRDM4, PRDM5, PRDM6, PRDM7, PRDM8, PRDX1, PRDX2, PRDX3, PRDX4, PRDX5, PRDX6, PREB, PRECSIT, PRELID1, PRELID2, PREP, PREPL, PREX1, PRH1-PRR4, PRICKLE1, PRICKLE3, PRICKLE4, PRIM1,
PRIM2, PRIMA1, PRIMPOL, PRKAA1, PRKAA2, PRKAB1, PRKAB2, PRKACA, PRKACB, PRKAG1, PRKAG2, PRKAR1A, PRKAR1B, PRKAR2A, PRKAR2B, PRKCA, PRKCB, PRKCD, PRKCE, PRKCG, PRKCH, PRKCI, PRKCQ, PRKCSH, PRKCZ,
PRKD1, PRKD2, PRKDC, PRKN, PRKRA, PRKRIP1, PRKX, PRKY, PRLHR, PRLR, PRM1, PRM3, PRMT1, PRMT2, PRMT2IP, PRMT3, PRMT5, PRMT6, PRMT7, PRMT8, PRMT9, PRND, PRNP, PRNT, PROB1,
PROC, PROCA1, PROCR, PRODH, PRODH2, PROM1, PROM2, PRORP, PRORSD1P, PROS1, PROSER1, PROSER2, PROSER3, PROX1, PROZ, PRP4K, PRPF18, PRPF19, PRPF3, PRPF31, PRPF38A, PRPF38B, PRPF39, PRPF4, PRPF40A,
PRPF40B, PRPF6, PRPF8, PRPH, PRPS1, PRPS1L1, PRPS2, PRPSAP1, PRPSAP2, PRR11, PRR12, PRR13, PRR14, PRR14L, PRR15, PRR16, PRR18, PRR19, PRR29, PRR34, PRR35, PRR5-ARHGAP8, PRR7, PRRC1, PRRC2C,
PRRG1, PRRG2, PRRG4, PRRT1, PRRT2, PRRT3, PRRT4, PRRX1, PRSS12, PRSS16, PRSS21, PRSS22, PRSS23, PRSS27, PRSS3, PRSS30P, PRSS35, PRSS36, PRSS38, PRSS41, PRSS48, PRSS50, PRSS56, PRTFDC1, PRTG,
PRUNE1, PRUNE2, PRXL2A, PRXL2B, PRXL2C, PSAP, PSAT1, PSCA, PSD, PSD2, PSD3, PSD4, PSEN1, PSEN2, PSENEN, PSIP1, PSKH1, PSKH2, PSMA1, PSMA2, PSMA3, PSMA3-AS1, PSMA4, PSMA5, PSMA6,
PSMA7, PSMA8, PSMB1, PSMB10, PSMB2, PSMB3, PSMB4, PSMB5, PSMB6, PSMB7, PSMB8, PSMC1, PSMC2, PSMC3, PSMC3IP, PSMC4, PSMC5, PSMC6, PSMD1, PSMD10, PSMD11, PSMD12, PSMD13, PSMD14, PSMD2,
PSMD3, PSMD4, PSMD5, PSMD6, PSMD7, PSMD8, PSMD9, PSME1, PSME2, PSME3, PSME3IP1, PSME4, PSMG1, PSMG2, PSMG3, PSMG4, PSORS1C2, PSPC1, PSPH, PSPN, PSRC1, PSTK, PSTPIP2, PTAR1, PTBP1,
PTBP2, PTBP3, PTCD1, PTCD2, PTCD3, PTCH1, PTCH2, PTDSS1, PTDSS2, PTEN, PTENP1, PTER, PTF1A, PTGDR2, PTGDS, PTGER1, PTGER3, PTGER4, PTGES, PTGES2, PTGES3, PTGFR, PTGFRN, PTGIR, PTGIS,
PTGR1, PTGR2, PTGS2, PTH2, PTHLH, PTK2, PTK2B, PTK6, PTK7, PTMA, PTMS, PTN, PTOV1, PTP4A1, PTP4A2, PTPA, PTPDC1, PTPMT1, PTPN1, PTPN11, PTPN12, PTPN13, PTPN14, PTPN18, PTPN2,
PTPN21, PTPN22, PTPN23, PTPN3, PTPN4, PTPN6, PTPN7, PTPN9, PTPRB, PTPRCAP, PTPRD, PTPRE, PTPRF, PTPRG, PTPRH, PTPRJ, PTPRK, PTPRM, PTPRN, PTPRN2, PTPRO, PTPRR, PTPRS, PTPRT, PTPRU,
PTPRVP, PTRH1, PTRH2, PTRHD1, PTS, PTTG1, PTTG1IP, PTX3, PUDP, PUF60, PUM1, PUM3, PURA, PURB, PURG, PUS1, PUS10, PUS3, PUS7, PUS7L, PUSL1, PVALEF, PVR, PVRIG, PVT1,
PWP1, PWP2, PWWP2A, PWWP2B, PWWP3B, PXDC1, PXDN, PXDNL, PXK, PXMP2, PXMP4, PXN, PXT1, PXYLP1, PYCARD, PYCR1, PYCR2, PYCR3, PYDC1, PYGB, PYGL, PYGO1, PYGO2, PYROXD1, PYROXD2,
PYY, PYY2, QARS, QDPR, QKI, QNG1, QPCT, QPCTL, QPRT, QRFP, QRICH1, QRSL1, QSER1, QSOX1, QSOX2, QTGAL, QTMAN, QTRT1, QTRT2, R3HCC1, R3HCC1L, R3HDM1, R3HDM4, RAB10, RAB11A,
RAB11B, RAB11FIP1, RAB11FIP2, RAB11FIP3, RAB11FIP4, RAB11FIP5, RAB12, RAB13, RAB14, RAB15, RAB17, RAB18, RAB19, RAB1A, RAB1B, RAB20, RAB21, RAB22A, RAB23, RAB24, RAB25, RAB26, RAB27A, RAB28, RAB29,
RAB2A, RAB2B, RAB30, RAB31, RAB32, RAB33A, RAB33B, RAB34, RAB35, RAB36, RAB37, RAB39A, RAB39B, RAB3A, RAB3B, RAB3C, RAB3D, RAB3GAP1, RAB3GAP2, RAB3IL1, RAB3IP, RAB40B, RAB40C, RAB42, RAB43,
RAB4A, RAB4B, RAB4B-EGLN2, RAB5A, RAB5B, RAB5C, RAB5IF, RAB6A, RAB6B, RAB7A, RAB8A, RAB8B, RAB9A, RABAC1, RABEP1, RABEP2, RABEPK, RABGAP1, RABGAP1L, RABGEF1, RABGGTA, RABGGTB, RABIF, RABL2A, RABL2B,
RABL3, RABL6, RAC1, RAC2, RAC3, RACGAP1, RACK1, RAD1, RAD17, RAD18, RAD21, RAD21-AS1, RAD21L1, RAD23A, RAD23B, RAD50, RAD51, RAD51AP1, RAD51AP2, RADX, RAMAC, RBIS, REDIC1, RELCH, RESF1,
RETREG1, RETREG2, RETREG3, REX1BD, RHEX, RIDA, RIGI, RIMOC1, RIOX1, RIOX2, RIPOR1, RIPOR2, RIPOR3, RLIG1, RMC1, RMP64, RNF32-DT, RPP38-DT, RTL10, RTL6, RTL8A, RTL8B, RTL8C, RTRAF, RUBCN,
RUBCNL, RUMY2, RUMY4, RUSF1, S1PR3, SACK1A, SACK1B, SACK1D, SACK1E, SACK1F, SACK1G, SACK1H, SAMTOR, SANBR, SAXO6, SELENOH, SELENOI, SGF29, SHFL, SHISAL2A, SHISAL2B, SHLD1, SHLD2, SHTN1, SINHCAF,
SIRAL1, SIRAL2, SLC33A2, SLC49A3, SLC49A4, SLC60A2, SLC61A1, SLC66A1, SLC66A1LP, SLC66A2, SLC66A3, SLC67A2, SLC71A1, SLC71A2, SLC71A3P, SLC75A1, SLC9A3-OT1, SLEAR, SLF1, SLF2, SLIRP-OT1, SLX9, SMIM26, SMIM29, SNHG28,
SNHG29, SNHG32, SNORC, SNU13, SOFU1, SPACA9, SPACDR, SPEN-AS1, SPINDOC, SPMIP3, SPMIP4, SPMIP5, SPOUT1, SPRING1, SRARP, STEEP1, STMP1, STN1, STUM, SVBP, TAFA2, TAFA3, TAFA4, TAFA5, TASL,
TASOR, TASOR2, TCIM, TEDC1, TEDC2, TENT2, TENT4A, TENT4B, TENT5A, TENT5B, TENT5C, TENT5D, TEPSIN, TERB2, TESMIN, TEX44, THAP12, TIMCC, TIMM29, TLCD3A, TLCD3B, TLE5, TLNRD1, TMEM121B, TMEM131L,
TMEM132E-DT, TMEM250, TMEM266, TMEM267, TMEM268, TMEM272, TMEM273, TMEM277P, TMEM94, TMT1A, TMT1B, TNFRSF10A-DT, TOGARAM1, TOP6BL, TRAPPC14, TRIR, TRMO, TSLIG2, TSLIG3A, TSLIG3B, TSLIG3C, TSPOAP1, TWNK, UQCC4, UQCC6,
USF3, UTP25, UTP4, VCF1, VCF2, VIRMA, VMA22, VPS26C, VPS35L, VPS50, VSIR, WASHC2A, WASHC2C, WASHC3, WASHC4, WASHC5, WDCP, WDR97, WHRN, XTBD1, YJU2, YJU2B, YWHAH-AS1, ZBED11, ZBED8L,
ZFTA, ZFTRAF1, ZNF22-AS1, ZNF473CR, ZNF875, ZNG1A, ZNG1B, ZNG1C, ZNG1E, ZNG1F
